GO term: protein-containing complex remodeling
Species: Rattus norvegicus
Database: Gene Ontology annotations
Description: The acquisition, loss, or modification of macromolecules within a complex, resulting in the alteration of an existing complex.
Identifier: GO:0034367
Synonyms: protein-containing complex remodelling
Parent terms: is a protein-containing complex organization
Child terms with annotated genes: protein-DNA complex remodeling (1); protein-lipid complex remodeling (31)
Aspect: biological process
Evidence codes: ISO sequence orthology

Genes annotated directly (1):
- Diaph3 (diaphanous-related formin 3): acts upstream of or within, ISO

Further genes annotated to more specific terms (32):
- Apoc2 (apolipoprotein C2)
- Mpo (myeloperoxidase)
- Pltp (phospholipid transfer protein)
- Apom (apolipoprotein M)
- Pla2g2a (phospholipase A2 group IIA)
- Apoe (apolipoprotein E)
- Pla2g10 (phospholipase A2, group X)
- Apoc3 (apolipoprotein C3)
- Pla2g3 (phospholipase A2, group III)
- Apoa5 (apolipoprotein A5)
- Pnlip (pancreatic lipase)
- Taf8 (TATA-box binding protein associated factor 8)
- Apoc1 (apolipoprotein C1)
- Pla2g5 (phospholipase A2, group V)
- Apoa4 (apolipoprotein A4)
- Pnliprp2 (pancreatic lipase related protein 2)
- Apoh (apolipoprotein H)
- Scarb1 (scavenger receptor class B, member 1)
- Lcat (lecithin cholesterol acyltransferase)
- Lpl (lipoprotein lipase)
- Apoa1 (apolipoprotein A1)
- Lipg (lipase G, endothelial type)
- Abcg1 (ATP binding cassette subfamily G member 1)
- Pla2g2e (phospholipase A2, group IIE)
- Lipc (lipase C, hepatic type)
- Pla2g7 (phospholipase A2 group VII)
- Pla2g12b (phospholipase A2, group XIIB)
- Mttp (microsomal triglyceride transfer protein)
- Abca5 (ATP binding cassette subfamily A member 5)
- Apob (apolipoprotein B)
- Apoa2 (apolipoprotein A2)
- Pnliprp1 (pancreatic lipase-related protein 1)
